Organism: Homo sapiens
Source: miEAA, GO Annotations indirect mature

microRNAs (35):
hsa-miR-1206, hsa-miR-124-3p, hsa-miR-124-5p, hsa-miR-125a-3p, hsa-miR-141-5p, hsa-miR-148b-3p, hsa-miR-26b-5p, hsa-miR-29a-3p, hsa-miR-3120-3p, hsa-miR-3153, hsa-miR-345-3p, hsa-miR-3650, hsa-miR-377-3p, hsa-miR-410-3p, hsa-miR-412-3p, hsa-miR-4455, hsa-miR-450a-1-3p, hsa-miR-4668-5p, hsa-miR-5007-3p, hsa-miR-548ac, hsa-miR-548as-3p, hsa-miR-548bb-3p, hsa-miR-548d-3p, hsa-miR-548h-3p, hsa-miR-548z,
hsa-miR-574-5p, hsa-miR-6732-3p, hsa-miR-6733-5p, hsa-miR-6739-5p, hsa-miR-6754-3p, hsa-miR-6768-5p, hsa-miR-6837-3p, hsa-miR-6853-3p, hsa-miR-6867-5p, hsa-miR-8485

microRNA set: antibacterial innate immune response (GO:0140367)
